COLCHICINE
Homo sapiens, Probes & Drugs

Targets (41):
- TUBA1A (tubulin alpha 1a): biochemical pActivity 5.43
- TUBB2A (tubulin beta 2A class IIa): inhibitor; biochemical pActivity 5.56; cellular pActivity 6.7; drug target
- TAS2R4 (taste 2 receptor member 4): agonist
- AMPC: biochemical pActivity 5.3
- TUBA3E (tubulin alpha 3e): inhibitor; biochemical pActivity 5.56; cellular pActivity 6.7; drug target
- TUBB8 (tubulin beta 8 class VIII): inhibitor; biochemical pActivity 5.56; cellular pActivity 6.7; drug target
- GLRA2 (glycine receptor alpha 2): antagonist
- FTL (ferritin light chain): biochemical pActivity 4.45
- PIM1 (Pim-1 proto-oncogene, serine/threonine kinase): biochemical pActivity 5.37
- SLC22A3 (solute carrier family 22 member 3): cellular pActivity 6.92
- CYP3A4 (cytochrome P450 family 3 subfamily A member 4): biochemical pActivity 5.6
- TUBB3 (tubulin beta 3 class III): inhibitor; biochemical pActivity 5.56; cellular pActivity 6.7; drug target
- BRD4 (bromodomain containing 4): inhibitor; biochemical pActivity 4.7
- TUBB4B (tubulin beta 4B class IVb): inhibitor; biochemical pActivity 5.56; cellular pActivity 6.7; drug target
- THPO (thrombopoietin): biochemical pActivity 6.3
- TUBA1C (tubulin alpha 1c): inhibitor; biochemical pActivity 5.56; cellular pActivity 6.7; drug target
- NPSR1 (neuropeptide S receptor 1): biochemical pActivity 5.6
- TUBA1B (tubulin alpha 1b): inhibitor; biochemical pActivity 5.56; cellular pActivity 6.7; drug target
- TUBA4A (tubulin alpha 4a): inhibitor; biochemical pActivity 5.56; cellular pActivity 6.7; drug target
- CYP1A2 (cytochrome P450 family 1 subfamily A member 2): biochemical pActivity 4.6
- TUBB4A (tubulin beta 4A class IVa): inhibitor; biochemical pActivity 5.56; cellular pActivity 6.7; drug target
- TUBA3C (tubulin alpha 3c): inhibitor; biochemical pActivity 5.56; cellular pActivity 6.7; drug target
- GMNN (geminin DNA replication inhibitor): biochemical pActivity 7.4
- TUBB1 (tubulin beta 1 class VI): inhibitor; biochemical pActivity 5.56; cellular pActivity 6.7; drug target
- CREBBP (CREB binding lysine acetyltransferase): biochemical pActivity 5.3
- TSHR (thyroid stimulating hormone receptor): biochemical pActivity 5.25
- CYP2C9 (cytochrome P450 family 2 subfamily C member 9): biochemical pActivity 5.5
- TP53 (tumor protein p53): biochemical pActivity 5.8
- LMNA (lamin A/C): biochemical pActivity 7.15
- GLRA1 (glycine receptor alpha 1): antagonist
- TUBB6 (tubulin beta 6 class V): inhibitor; biochemical pActivity 5.56; cellular pActivity 6.7; drug target
- TUBB (tubulin beta class I): binding agent, inhibitor; biochemical pActivity 7.96; cellular pActivity 5.16
- CHRM1 (cholinergic receptor muscarinic 1): biochemical pActivity 6.05
- HTR2B (5-hydroxytryptamine receptor 2B): cellular pActivity 5.21
- CASP1 (caspase 1): biochemical pActivity 4.4
- TUBB2B (tubulin beta 2B class IIb): biochemical pActivity 5.7
- LEF: biochemical pActivity 7.0
- CYP2C19 (cytochrome P450 family 2 subfamily C member 19): biochemical pActivity 4.9
- TAS2R46 (taste 2 receptor member 46): agonist
- TPPP (tubulin polymerization promoting protein): biochemical pActivity 6.12
- CYP2D6 (cytochrome P450 family 2 subfamily D member 6 (gene/pseudogene)): biochemical pActivity 6.1
